Organism: Homo sapiens
Source: Harmonizome dataset ESCAPE Omics Signatures of Genes and Proteins for Stem Cells
Set type: PubMedID
Association: gene-PubMedID associations by PubMedID of publication reporting gene signature
Measurement: association by data aggregation

Genes (2169):
DLEU2, MXD4, CCN2, LRRC15, SLC35C1, PROSER2, DNAH1, BCL9L, HSPA12A, DES, PRRX2, SLC11A1, CRB2, LCAT, CD52, NFE2, CPLX3, FCGBP, DNPEP, IL17F, NCK2, GPRIN2, ANKRD42, ITPKB, PVALB,
FSD2, BACH2, CFAP157, CASC3, MYO1H, NRARP, ICAM4, GATA5, FCGRT, LGMN, LASP1, MSMO1, CSNK1A1, AIF1L, FLII, PGBD5, EEIG1, GDPD3, CCL2, SELENBP1, CYB5R3, GBP1, AIG1, HDHD3, EXOC7,
OPRL1, ERC1, GPSM3, HMGA2, PPBP, RNF213, BMF, GML, LTC4S, POLN, SERPINB9, KLHL26, SLC19A3, FAS, PPP3CC, AGPAT3, GBA1, PTPRA, BDKRB2, CBX8, REEP5, GNAS, PARM1, SLC2A6, ADAMTS7,
PPP1R3F, KIF24, AMMECR1L, MGARP, FDFT1, ELP4, ADAP2, C16orf90, CPM, KLK15, ATP9A, PLSCR3, MPZ, RAB9B, CCDC39, NAGK, SIPA1L1, KEAP1, GGT6, CMTM3, PHLDA3, DYNC1H1, COL5A3, ALOX12P2, CREG1,
ANKS3, PRTG, FTH1, HYAL3, RILP, F10, CHST11, FCGR2A, ITSN1, LTBR, MST1R, CFL2, PTMS, PEA15, NEK8, KLHL3, GRIK4, CITED4, MYH9, CDKL3, LMAN1L, NPPB, PKNOX2, SERPINH1, GRAMD1A,
LETM2, SLC26A11, REG3A, QPCT, KIAA0232, ITIH5, KCNJ10, MLXIPL, PACS2, KLHDC9, RNF183, SH3PXD2A, NFKB2, MPP1, CSRP1, IQSEC1, MYCBPAP, ETS2, IL17RC, AKAP5, FURIN, MALL, CSRP3, ISL2, SAG,
CNTN6, ECI2, FGFR1, KCNE5, PPP1R36, ACP3, FAM20B, CRIP2, CEP170B, MYBPC3, ACTG2, IDH1, HMGN5, PDGFRB, CREB3, CASP6, CLN6, FAM161A, MRTFA, MRGPRF, LRP2, NOXA1, MYORG, COL7A1, DLG5,
KMT2E, ATP1A2, BEND6, PSMA1, HPS6, BEX2, CDKL1, FBXL9P, BGN, CELA1, RIN2, ACAP1, PAG1, SLC60A2, FAM131C, ILDR1, ARHGEF6, IL15RA, BHLHE41, MYH10, ITPRIPL2, RASSF1, CAMK2A, BLVRA, CAPN5,
RNF19A, FAM81A, NFATC4, RETSAT, C2orf68, CAPNS1, PDGFA, ALDH3B2, IRGM, CXCL12, CREB3L4, IL15, COX7A2L, HACL1, RIPOR1, RGS5, PLD1, PALLD, HEBP2, JUND, MACROH2A1, PLEKHO1, ID1, C1S, HACD4,
CASKIN2, ARHGAP21, LOXL2, GCM2, ABCB9, HSDL1, CCND2, ADSS1, AK5, ELK3, BBS7, LYN, IFFO1, NOCT, GNRH1, NAGA, GPX8, SLC26A9, CAV1, SH3BP4, PIGP, HYI, NR4A1, CAP2, COL13A1,
PLET1, SLC37A4, GRINA, GRIN3B, NOL4L, CLDN4, DNASE1L1, NLRX1, ATP1B1, OR6N2, HIGD1B, RHD, ACADVL, CLIP2, HSPB2, HBP1, ARHGAP4, CLU, MATN2, RIPK4, PHKG1, SLC16A9, GBP3, ERCC5, CD24,
EHHADH, RGCC, NSDHL, FAM13A, CD27, RNASEL, ENTPD3, EFNA1, KRCC1, CRAT, COL9A2, CTDSP1, GATA3, LMAN2, MMP23B, SAA3P, ABAT, SCUBE1, ACTA2, IRF2, PRPH, GKAP1, CD276, PSME2, AGRN,
SEMA3B, ARFGAP3, ELK4, LAX1, APOF, JADE3, CCDC120, HS3ST6, HRC, CREG2, RRAS, FHIP2B, GABARAPL2, KRT15, PLEKHG6, GBP2, FAM229A, GRK3, MMP25, KCTD19, EBI3, SLC15A2, PARP9, LTA, BMP7,
IL4I1, ESPN, AGRP, GLRX, MBNL2, CARD19, NES, GULOP, FGFR4, MAP3K6, DUSP1, MAML3, CREB3L2, ANKRD2, GPAT3, NR1H3, NXPE4, SLC27A3, BCL11B, CHDH, MOB3A, HLX, MICALL1, CKMT2, MAFK,
PTPRM, SAMD4A, OAF, GALR2, GCHFR, RNF215, GPR162, EFHC1, ABLIM1, PLCL2, HOXC8, ENTPD1, CAPG, G6PC3, HES1, COTL1, LYPD3, NOD2, RAB37, EDN1, GPM6A, SH2D3C, ABCB6, APIP, ABCD1,
ERN1, CAPN1, RAPGEF1, BCL2L11, ATP1A1, DSG2, ABHD16A, NOX4, SHROOM3, COL4A5, PPP1R3B, OR4F6, LOX, RSPH3, MICALL2, ANXA9, JRKL, PHF1, ARHGEF17, CD83, B3GAT2, RAB11A, CCNG2, PGLYRP2, GPR137,
KLHDC8B, IL17RB, COASY, HIVEP2, DUSP18, DUSP5, RFLNA, KRT19, ARHGAP33, COL26A1, SLC18B1, PROCR, ARHGAP42, NT5DC3, SLC25A20, CHMP4B, DUSP19, IGFBP4, PMEPA1, S100A13, AMIGO3, KLF13, RHBDL3, RASGRP4, AMY2A,
LCOR, PRR15L, PAPSS2, CTDSPL, ARMC7, CD274, GDPD5, EGLN1, CTSD, IDUA, NPL, SHD, LCP1, ARAF, CALM3, PARP3, CRACR2B, DNAH10, ATXN7, COMT, PDE10A, PARD6B, CFAP68, ASAH2, DHH,
RNH1, GRAMD4, SHISA4, ARF4, MAP7D1, MAPKAPK2, SEMA3F, FRK, MGAT1, ISL1, EPB41L1, PKD2L1, DSC2, MYOM2, ARL5C, EEPD1, RASSF10, DYNLL2, C5orf15, ABHD2, LGI3, MESD, COL24A1, MYL12B, PLAUR,
DMKN, SEL1L3, INSL6, LAMP2, NINJ1, FYTTD1, CRB3, PEX6, ACP5, CLIC5, DYNC2LI1, PDE8A, IL24, KCTD10, IL10RB, RFLNB, DCTN2, FOSL1, GPR20, RIN1, SDC4, LTB4R2, ABCA3, ASB9, HSH2D,
LAMB3, DRC4, ACTA1, MYO5C, FOXF2, HSBP1, ECHDC2, CAV2, MMEL1, GYG1, IFI35, PRND, HPX, SLC16A7, MAGI3, PYGB, LZTS2, SERINC3, MFGE8, MVD, PLPP6, HEPH, LRRC3, NEURL1, CLDN6,
AGO1, EML6, MSL3, ALPL, EHD2, RNF144B, GATA6, FRMPD1, CDKN2B, DMGDH, APEH, NOS1AP, ADRA2B, ASB5, SHISA7, DSTYK, RARRES2, FDXR, CSPG4, SLC67A1, PLEKHH3, MYO18A, KIF28P, ETHE1, AXL,
MADCAM1, BORCS7, DDIT4, BTN1A1, HYAL1, NIPAL4, KREMEN2, AOX1, ACOT11, SEMA4C, HLA-A, SH3BGRL, EPPK1, PIGH, PTPN1, CLDN3, KRT20, MSANTD1, GFPT1, PEG10, ARMCX3, AMY2B, MYO1B, OR13G1, CHRM1,
CXCL16, JPH2, KLK6, SCAND1, PARP12, ARHGAP18, CD164L2, MYL3, APOC4, NCMAP, SERTAD4, SH3BGR, GCKR, DNASE1L2, PTPN14, S100A3, RGS14, SACK1G, DHX58, MAGED2, CERS4, ROCK2, RRAS2, ID2, PIP5KL1,
ATF3, CRIP1, KANK4, BEX1, SGSH, NSMF, EIF4E1B, METTL26, FLRT3, BATF3, BMP8B, FIBIN, ACTN2, CIMIP2B, ALDH5A1, OPLAH, ATG16L2, PRKAG1, CDC25C, CST9, OLFML3, HTRA1, RFFL, BNC1, ARTN,
ACOX1, PCOLCE, PHACTR2, EBP, RAB3B, GABARAP, OXLD1, KCNG3, CH25H, CATSPER2, FAM171A1, INHBA, BRME1, LPGAT1, NME5, CPT1A, CIB2, PMVK, PJA1, PXYLP1, CST3, SCEL, GNB2, OSBPL9, EFS,
C22orf23, CDHR4, MSH5, DAG1, RNF128, PDE4A, ATF7, NRK, REP15, ENHO, CNKSR1, RGS11, CYB561A3, ARVCF, P4HA3, CCDC159, KCNC1, HIGD1A, ELMO3, ADAM15, PNRC1, IFI27L1, PTGR2, ABHD3, ANO6,
HOGA1, DMRT2, DNAJB13, RGMA, PBX1, CHRNB1, DENND3, LRRN4, IDH2, CRLF2, LZTR1, IFT122, CNN1, HHIPL1, SELENOP, MSX2, CIDEA, KCNA6, INKA1, NPC2, LIM2, MFSD11, EVA1C, IQCF1, PLIN3,
SERHL, MDGA1, SPACA9, C3orf70, DDAH2, CORO7, RAB3IL1, DNAJB4, RTL8B, G0S2, APOBEC1, PCDH20, C1QL2, RASD1, GZMM, IFT25, HTR1D, SERTAD2, HECTD1, ANAPC11, PLEKHH1, IDO1, ASL, BCL6, EFCAB10,
ERBB2, MORN1, SCARB1, KLF6, EYA2, RETREG1, LMO7, PPP1R13B, GMFG, ANKK1, ATP6AP1, DCTN1, PREB, SACK1F, MELTF, ACAA2, LY6G6E, HOXA1, ERBIN, B3GNT8, SLC22A7, PHKA1, SHISAL1, RHBDF1, KIAA1614,
DLX4, C8orf58, ITGB6, BACE1, KLK7, PDZRN3, PPP1R12B, MTNR1B, IDI1, CFAP96, MAGT1, ARHGAP22, CX3CL1, NIM1K, HBEGF, HOXA3, CHRDL2, CALHM5, CXCL11, KRT7, AACS, COL11A2, GAL3ST1, CMTM5, LIMD1,
PLPP7, C15orf62, RELL1, DYNLT1, IL11, FAM110C, CPZ, C16orf86, LSP1, RBMS1, PYY, ANKRD44, LRRC8A, FAM3A, MFSD8, NBL1, MUC4, CXCL10, GCNT3, MIDEAS, GPRC5A, PLIN2, RASL11B, GABARAPL1, CDKN2A,
FOXJ2, PRAMEF12, SENP7, MID2, GDF5, GM2A, ARPC1B, SCD, NTS, PLA2G12B, PYGO1, HGSNAT, S100A1, SFXN4, SLC16A5, MYOZ3, ASCL2, CYP4V2, GNA15, CHST8, JAK3, PDZK1, VPS26C, ATAT1, GRIA3,
CDHR5, HACD2, IRX3, PHACTR4, RNF43, MLYCD, APOBR, ADAM1A, CD55, DENND6A, LGALS1, PRMT2, MYOCD, PNMA8B, RASGEF1A, EDEM2, SFMBT2, ANKRD1, GPR37L1, FADS1, RASSF8, ADGRE5, KCNJ4, KIRREL1, ENTPD5,
PLEKHG4, EGFL8, EML3, KIAA0319L, ERBB3, GSN, RBPMS, KANK1, NRBP1, MSRB3, OAZ2, SLC25A24, LRP10, KLHDC7A, BTG1, CTSL, CHPT1, HRH3, ARID5A, EMP2, GSTZ1, SLC25A53, GOLGA8A, AQP2, CRISPLD2,
CAVIN1, HSD11B2, EPHB3, PARP4, FGFBP3, KIZ, FHL2, CD40, AK8, SERINC2, S100A11, SLAMF9, RUNX1, ADGRA2, MEGF8, GSTM2, LRRC24, KCND1, LDHB, CDIP1, CCHCR1, FDPS, NUDT4, DUSP14, NUDT13,
LDLRAD4, DUSP22, CTF1, RCAN1, CUX2, PHC2, PIM1, ENPP5, HCFC2, DLK2, BTRC, FHDC1, MPC2, CEP250, PLEC, CWH43, DNAJC18, CMTM7, LIX1L, RHOD, AFAP1, PRRG2, SCG5, PTPN6, PER3,
GRK4, CACNA1G, PPIL6, GPX7, MCOLN3, COL5A1, COQ10A, MYBPH, KHNYN, HAND1, CCDC82, OSBPL7, ARHGEF5, AP1S1, SLC49A3, LIMK2, PDHX, BCOR, AKT1, S100A6, DUSP16, MTA3, QRICH2, CDC42EP1, CBFA2T3,
ADAM8, RASL10A, PPP1R13L, ERAP1, MARCKSL1, PTPRB, CLN3, RNF19B, CCNJL, MTARC2, MPRIP, CSNK1E, B9D2, AQP9, AFAP1L2, SLC35G2, RGS7, AOPEP, GALNS, CDA, NPB, PAQR6, HNRNPA0, FASLG, PBX2,
ITPR3, BCL7C, AKR1A1, FOXL2, INAFM1, RPS27A, HACL2, LHX1, SLC28A3, NNAT, LMCD1, AFAP1L1, PCYOX1, ROPN1L, DRAM2, AOC2, OSGIN1, HBE1, CHRNA4, GGTA1P, ARAP3, PBXIP1, ATP2A1, ARMC2, DNAI1,
FRMD8, SLC33A2, LIMS2, MGAT5, RNF11, AP3M2, EID3, NQO1, MYBPC2, CLCN4, LMNTD2, CALD1, HAGHL, PPIP5K1, EFHD2, PFKFB4, CTSK, IL11RA, MAPRE3, ITGA2B, NDRG3, COL5A2, ABLIM2, MAPRE2, GLIS2,
ADAM10, DMRT1, FAM216A, IRF5, MOGAT2, CTR9, KIAA0930, C5AR2, ARRB1, CALR3, RALGDS, GDE1, BIN2, PLEKHM2, MISP, GRIK3, MIP, MAP3K14, HMGCL, CCDC154, NTRK2, RBKS, COX7A1, ATP11A, ELOVL1,
LATS2, MAFF, FBF1, IRF2BP2, PLEKHG3, PAGR1, ARHGAP24, HOXC12, NNMT, GPX3, SERTAD3, PLA2R1, MAP3K8, LRRC8E, GLIPR2, NOL3, ENTPD7, FAM219A, MNMIP1, SFXN5, DYNLT3, OTUD7B, MIEF2, ATG4C, C16orf89,
SIGLEC5, CCDC68, RUSC2, SCD5, OSMR, CD63, BAIAP2L1, ENDOU, MYADM, HOXC13, ITGA11, AP5S1, LAMC1, LRRC8C, CDK5, LXN, AAMDC, MATN4, FARP2, KLF7, EMC7, IL10RA, CUEDC1, PPP1R3D, HAT1,
GPR153, CRISP1, CAP1, RIBC2, EXTL1, GOT1L1, CA4, PPP1R16B, COMP, CTPS2, P2RX4, ALDH1B1, ALDH1L1, AGO4, ABCA5, CXCL1, RNPEPL1, MSN, LGALS7, DPP8, REC8, LRRN4CL, PPFIBP2, EVA1B, AGBL3,
KLK5, EEF1G, MGST2, SHOX2, BRDT, DTNBP1, DRD4, C1orf116, ORAI3, RNPEP, CACFD1, MVP, DYSF, BAHD1, MYL9, ARSI, ELN, ACP2, ANXA4, NANOS3, ANAPC10, CTSC, CEBPB, CHST2, MAP3K3,
MBL2, CSF1, RHBDD2, FAM151B, PXN, DOLK, FAM120B, RADIL, LRFN2, CEBPA, PLD2, CNN3, ART5, GREB1, CHST12, MUSTN1, ESX1, CORO2A, ADGRG1, COMMD3, ANXA3, ATP13A2, CDX1, SLC25A23, B4GALT6,
FRMD6, RHPN2, RAB26, EXTL2, CAMSAP3, DEPDC5, POFUT4, RILPL2, RENBP, ANXA5, FRAS1, NFKBIE, ACY3, DSPP, IRX4, NTN3, PRR3, CALY, BMPR2, NAGS, MYD88, KIAA0513, PACSIN2, CCDC184, KIF1B,
C11orf16, RTN4RL1, B4GALT1, CDC26, NUAK1, HSPA12B, PAQR4, HRCT1, PSCA, CGN, DIXDC1, MAP4K1, AOC3, MVB12B, CEP350, HMG20B, RNF182, CLCC1, CNTD1, SFXN3, ASS1, ENTPD2, DNAJC28, ABCG5, PM20D1,
FBXO43, LOXL3, CD46, SEC14L4, SIPA1L2, SDC3, COL20A1, OLFML2B, NAXE, CNTLN, PPM1L, MORC4, IFNGR1, BMP1, COL16A1, CERCAM, C1QTNF6, DOK5, SESN1, MTMR11, PLCD3, ALPK1, ARHGAP9, MGRN1, LPL,
IGF2-AS, RAP1GAP2, C1QTNF12, CCS, TENT5B, MMP9, GCNT2, KAZALD1, SNHG14, PLEKHG2, IFNLR1, RHOBTB1, DZIP1L, FZR1, HIP1, AEBP2, SHISA5, MYOZ1, KIF26B, KISS1R, CLIC6, PXT1, RHBDF2, AMN, CTTNBP2,
FGF13, RAB15, PLTP, IER5L, PRSS23, DCTN4, MYO18B, POLD4, SIDT2, EFEMP2, PLEKHB1, RHOB, APH1B, GCA, ASB8, MRPL41, AP3B2, SLC26A10P, DAPK2, HMGCS1, SLC12A4, PLEKHA2, COL4A2, LCT, OBSL1,
PLOD3, DKK3, FABP3, CNTNAP2, FBXL8, CD151, B4GALT4, KIAA1549, GLUD1, VSIR, SFI1, GSTK1, LIF, CGREF1, SLC25A47, JAK2, PITX1, LAMA4, ARSA, PXDN, ID3, PRRG3, CD44, DNAJC22, PWWP3B,
DNAAF1, DLX2, GSK3B, APOC1, LMNA, CDC42BPB, EOGT, GXYLT1, MPP4, NUTF2, FBXL20, LMBRD1, MINDY2, PHF13, LAMC2, SLC1A1, PRSS38, MME, HCFC1R1, PHLDA1, C11orf52, DGKA, RFX8, FLVCR2, IRAG1,
ABCC3, CD302, FBXO47, FMO5, GOLM1, CSF2RA, KCTD7, ACSS1, CAPN2, DLX1, MX2, CFAP161, ECE1, HSCB, GPATCH2L, LOXL4, RCAN2, H2AZ2, CIZ1, LITAF, FOXC2, PLEKHN1, GSTM1, IRF6, NUDT18,
CDCP1, AHNAK2, HAPLN3, GPRC5C, CD99L2, AIRN, PLCD4, IER3, EFNB1, C12orf57, PDGFB, B4GALT5, PTGES, EGFR, NCOR2, BEX3, AIFM2, AHNAK, REM2, OSBPL3, CHPF2, LRRK1, PRDM13, SLC2A5, CCDC33,
KATNAL2, CNPPD1, AKT2, ELF4, ARHGAP29, IMMP2L, CAVIN3, RSPH10B2, PSORS1C2, LLGL2, EFCAB9, SCN3B, HS6ST1, FADS2, FES, NAT14, GIPC2, MTARC1, FABP4, GATA4, PRKD2, CPT1B, MYOF, HKDC1, EAF2,
MLKL, OGFR, SH3BP5, CRYAB, CYTH1, GJB5, CTDSP2, CSTB, PDLIM7, TLE5, ENPP4, CEP112, CDCA3, REC114, ADM, OXA1L, SH3D19, LRRC46, PHETA1, RAB13, DUSP10, COL12A1, PTS, DDR1, LUZP1,
LOC81691, MAP3K5, ECSCR, PNPLA7, BHMT, DNAAF9, ABCG4, PAQR7, FADS6, RIN3, FOXC1, BCAR1, PLXDC1, MRPL14, ESD, PMP22, LARP6, CAMK1, IFT43, DENND2A, CLIC4, GPR27, KCNH3, NHSL3, EVA1A,
MYL10, PPP1R16A, FHOD1, MMP14, RNF223, FOSL2, ETS1, BAG3, AIFM1, FBXO36, BACE2, BMPR1A, CNST, RAD51D, A4GALT, AGER, INHA, NCKAP1, RHOC, NADSYN1, FLNB, HOXA11-AS, SAMD14, DPF3, PDE7B,
PHLDB2, DMRT3, POLR2C, SLC38A4, DENND1C, NKAIN4, NAA80, DNHD1, DNAH2, GHRL, KHK, DLX3, ARHGAP1, ATP2C2, PJA2, JUN, ARID3A, PRG4, AMDHD2, CCDC80, NPPA, RFT1, JDP2, ROM1, SPMIP6,
HK1, RTP4, GSTM3, PLAC8, PXDC1, GLTPD2, PGAM2, HDAC6, GJA4, GPSM1, MAGEB16, KCTD2, CUL4B, PTTG1, NXNL2, IER5, CNBD2, TRMT9B, KIF1C, KIAA1755, QSOX1, PARP14, GNAI2, NFKBIA, FARP1,
FZD2, NEAT1, GDAP1L1, ATG2A, DMPK, SLC25A18, IDO2, OR2G6, FBXO31, MPZL3, PDZRN4, SHROOM1, HP1BP3, SAT2, CIAO2A, IGSF9, CNN2, PDK4, PLCD1, RHOU, RAI1, ITM2B, GBP6, LFNG, KCNMB4,
FAM110A, PCP4L1, ABCA7, DAB2, HMGB3, KLHL27, KDF1, ATXN1, ID4, SERTAD1, KRT8, PIERCE1, CCDC62, NXPE3, NDEL1, CDKN3, FNDC3B, SLC30A6, MAPK8IP2, S1PR5, RBMS2, CGRRF1, RMDN1, DCAF10, MAN1C1,
PKMYT1, GAL3ST4, KLK3, PTER, ADAMTS12, RHOQ, ANAPC2, PLIN5, GFI1B, SELENON, SETD7, APP, FABP12, KLHL42, RAB20, NUMA1, HIC2, IKBKE, DHCR7, C3orf18, ACTG1, INPP5A, PTTG1IP, KIF27, CYS1,
CLDN7, PHACTR1, PATJ, RASSF3, DKKL1, GATA2, HOXB13, KLHL30, RAB7B, EFNB3, DUSP9, EPS8L2, FHIP1A, SCAP, CDX2, ART4, HIPK3, LHFPL1, NFIL3, ARSB, FRAT1, PLB1, MYO1C, LHX9, RUNDC3A,
CAND2, CRABP2, GADD45B, FBXW8, DAAM1, HSPB8, GRHL3, MAT1A, TCIM, BTG2, GSAP, NRIP3, FAM169BP, FBXL12, PRICKLE3, ATP6V1C2, SEZ6, RELT, ARHGEF16, FAHD2A, HOXD8, SH3TC1, GARIN5A, KCNK6, CLIC1,
BAD, DOK7, JAKMIP1, RNF135, PCCA, ATP2B4, EP300, MYLIP, PSEN2, CACNB3, HOXC10, LOC102723903, PLP1, DDB1, DAND5, PHLDB1, CD82, FOXO4, IGF1R, IGSF3, RCSD1, EYA4, CREB5, CDAN1, PDPN,
RSPH9, NMI, BCL2L1, SLC30A2, SERPINE1, RAB42, DNM2, NEK6, LDLRAP1, CIB1, ANXA1, RAB32, CCNA1, RUBCN, ATN1, ABL1, RCBTB2, OAS1, PERP, FAM234A, RIIAD1, PIERCE2, CCN1, FUT4, ERN2,
KCNN1, FAM114A1, SGCE, LOC101928991, BBS12, HHAT, KCNC4, RBP1, NUP62CL, GMIP, MEIS3, SLC22A5, MYO5B, HSPA2, NUAK2, RPL22, LAG3, ARPC5, ABTB2, SLC25A4, HEYL, OSTF1, MEIOB, ARF5, C2orf81,
LANCL3, DMRTA2, DRAM1, FBXW4, PYGL, SIRT2, CORO1B, BAIAP3, C12orf60, CMTM8, CCR7, PCDH7, GPSM2, AMOTL2, EIF4E3, KRT5, PINK1, CASP9, IFT81, ONECUT2, FNDC5, PPP1R18, PIGZ, SCRN3, GNB4,
DPYSL2, CARD10, GNG12, FCMR, PTPN9, CHCT1, PLAC1, CAMK2N1, PRAG1, ATP6V0E2, PTPDC1, HOXC6, MGP, CRYGN, IKZF4, FSTL3, RBBP7, ARHGAP6, IFT140, SCUBE3, S100A16, KIF9, DSE, CD74, GREM2,
CYGB, B2M, CUL7, HEG1, CLDN23, IRGQ, MROH8, HEBP1, DENND5A, CRTC3, RAB11FIP5, ADAM19, GLIS3, DOHH, MOSPD1, SNORC, BAALC, RRAD, EPM2AIP1, FGD3, MEX3B, CYP51A1, RAB11FIP1, HELZ, PTPN21,
ITGB1BP2, KCTD15, MEF2D, MBD2, RPS6KL1, PFKFB1, NHSL1, MARCKS, CD248, LNX1, ISG15, GUCA2A, SLC25A2, EHD1, SLC22A17, LHFPL2, KRT18, AHCYL1, ADAM9, SLC22A15, PRNP, BIN1, HPSE, ANKS6, LPAR3,
CMBL, PLPP3, CDK15, EXD1, MYO1E, NENF, SLC37A2, KHDC3L, RAB19, SLC16A4, SLC25A43, MMD2, CYRIB, NEK5, FLT1, PTGS2, GPS2, ETNK1, C1R, PRDM11, FBXO10, LACTB, SCCPDH, MBP, DUSP8,
NMNAT3, PLPP5, NT5M, COL22A1, PROCA1, CADM4, H6PD, SERPING1, CARNS1, AFP, SEPHS1, GUCD1, PSME1, MUC1, PADI3, DOK4, GTPBP2, C16orf46, SLC35E4, FEZ2, CYBA, ITGA3, LGALS2, KRT9, MOGAT1,
EPHB4, ERLIN1, CTSH, CIDEB, ANTXR2, GLT8D1, SCT, BBX, ACP4, ACSBG1, ASB10, DBNDD2, SACK1E, ACOT12, ADD3, OPN3, MANSC4, SCARA3, RABAC1, GRID2, COL4A1, RHOG, CDKN1A, LPAR2, PCARE,
LPIN1, KCNH1, RBM20, PRR11, ARPC2, HOMEZ, SERP2, LPP, PRR5L, KDM4D, B3GAT3, CD8A, SLC35D2, CABLES1, ARHGAP10, DIP2A, PFKM, CAST, NUCB1, EPHX3, FUCA2, MMD, FLNC, ELF3, RSKR,
CHST1, MCFD2, LETMD1, C3orf62, ADCK2, ENDOD1, LDHC, SHTN1, CHKB, SIGLEC10, LAMA5, ARL4C, MB21D2, SH3GLB1, ADAMTSL4, PPP2R2B, IFIH1, ANO10, TLCD3A, RELA, CDC42EP2, AFMID, IFI30, MEIG1, FAM53B,
SLC25A51, CPPED1, NAGLU, PMFBP1, CREBL2, D2HGDH, KRT6A, PHYHD1, IFFO2, MGAT4B, BLVRB, AQP3, CATSPERG, CHST14, PHKA2, DPPA3, RNF103, HMX2, SCNN1A, PTGER3, BHLHE40, MICAL2, NIBAN2, LOC102723899, CITED1,
PODN, HPN, RREB1, FAM187B, POFUT3, SLC35A2, PRKAR1B, NFATC1, MT4, BCAN, AMFR, PRR15, HMCN1, KLHDC1, HIVEP3, REL, MATCAP2, ETFDH, NOG, GPR156, DBI, BARX1, ITGAV, CYTH3, RNF222,
ARL2BP, GSTO2, SAA2, CPT2, MASP1, KIAA0040, HEXIM1, INCA1, RAB36, DEFA5, MYL2, BIK, GJB2, ARHGAP27, LYSMD4, SARAF, NAV1, GPR171, SELENOV, ANXA2, ILK, FBXL2, LGALS8, MYADML2, HOXC9,
PHYKPL, ITGB1, IRS2, LCLAT1, MMP15, PACSIN3, FADS3, TERB1, MYL6B, ADORA1, EMP3, HOXC11, PTH1R, OCM, AMOTL1, CAMK2N2, PCGF5, NME2, REXO2, INSYN1, HDAC7, AQP7, RALB, CHRNB2, RBM47,
PDLIM1, MROH1, SGPL1, OPN4, PDLIM2, INPP5J, SLC30A3, LHX5, ADD1, KCTD1, EFCAB11, RABEPK, MSL1, BHMT2, GALNT7, PROX1, HMGCR, MKLN1, RIPK1, AGBL2, NEDD9, BIRC2, COL11A1, EIF2AK2, ATXN10,
GLA, PITPNM1, FOS, APOBEC2, PLAU, ENKUR, ERMN, NSUN2, PDE5A, NDST2, PEX26, LDLRAD2, RGS9, MORN5, GSDMD, ANK3, CD9, PIGC, GPR146, PEF1, IL18BP, ASB13, INPP4A, LBP, CRYBA1,
PRSS8, IL18, NPAS4, MAP1LC3A, IGFBP5, GSE1, RGS3, MAGEE1, CFAP45, PSKH1, GSTM5, GRN, ASPG, PCDH12, CDH11, CLDN5, GPR21, KAZN, NCAPD2, RELB, NTF4, MAMDC2, S1PR2, EXOC3L4, PIK3R1,
SVBP, COX14, ABHD4, SH3BP1, CASZ1, NPR2, ERRFI1, CKB, PREX1, NEIL1, PIGK, PIK3R3, S100A4, PYROXD2, CCL17, LIPG, CHI3L1, KDELR1, NDFIP1

Gene list: mRNA_ESX1_19796622
Study: PMID:19796622
